Organism: Homo sapiens
Source: ChEA3 tissue library, pancreas
Content: genes co-expressed with the factor in samples of this tissue

Co-expressed genes (300):
TATDN3, DDX25, DTWD1, LLPH, FAM204A, SMIM8, DNAJC24, BBIP1, NDUFA9, DLEU1, PRXL2C, FSD2, YAF2, LRRD1, TMEM220, RXYLT1, FAM177A1, MTHFD2L, PDCD6IPP2, PPHLN1, C17orf75, AMZ2P1, ZNF835, ETFBKMT, CNBD2,
RPAIN, ACSL6, SGK3, FAM227B, ZNF559, PIGH, ZNF490, ZNF563, SUGT1, FAM153CP, PIGBOS1, LIPT1, NUP42, IFT38, ZNF527, P2RX5-TAX1BP3, ACYP2, MRPS33, ZNG1B, RNF115, RP11-33B1.1, ZNHIT3, SRP19, SPRYD7, IDNK,
CCDC32, SMIM12, DCTN6, TM2D3, OARD1, RP11-566K19.12, SLC25A51, TSLIG1, FAM161B, METTL6, SNX22, GTF2H5, SNAPC5, LRRC49, LRTOMT, RIC3, ZNF345, ARIH2OS, TVP23C, SAYSD1, DERL2, RP11-286N22.8, ZNF277, CHCHD7, CFAP68,
MTFMT, ETFRF1, RP11-176H8.1, ZNF570, PLEKHA3, WASHC3, ZFP82, SCGB2A1, PACRG, MPC2, RP11-153I24.5, MEAF6, TIMM10B, NDUFAF5, RGS17, SENP8, COQ7, ZSWIM7, IAH1, VCF2, HOPX, PCDH11Y, LYRM4, LRRC28, ZNF619,
ZNF660, RP11-586D19.1, ZNF669, KBTBD3, TMEM116, NPAP1, HYPK, DOCK8-AS1, MRPS14, PIGP, GNG10, CMC2, PFDN5, AMN1, ARL3, ZNF620, SAP18, SLC25A33, TSNAX, CEP15, ZNG1E, IFT22, ANAPC16, MRPL48, DYNC2LI1,
TPMT, IMMP1L, NMNAT1, VMA12, CYP20A1, CFAP36, ATAD3C, ZNF684, TRMT10B, RIIAD1, ENY2, ELAC1, MAPDA, ZNF843, AGXT, ZNG1A, MTIF3, SDCCAG8, BORCS7, ZNF226, RP11-722G7.1, MPC1, PUS3, SPATA7, SPRYD4,
ZNF790, MGST3, BEST1, DAND5, CCDC59, BLOC1S2, RPL21, KRABD5, FSAF1, NKIRAS1, COX16, BEX5, ZNF557, IFT20, MCEE, IHO1, SERF1A, SYF2, NDUFAF6, CEP63, ARSG, EAPP, GTPBP8, ASB8, SNTG1,
MRPS31, C11orf71, STXBP6, RSPH9, PIPOX, CTD-2554C21.2, RPL36AL, UTP23, SETMAR, CISD1, COX7A2L, EXOG, ZC3H8, ZNF599, ZFP14, COQ10A, CAMTA1, RP11-385J1.3, SDHAF2, CMB9-22P13.1, PSTK, KIF9, ITGAE, ZNF382, CD300LG,
NGDN, COA5, MCMDC2, NKAP, MTHFS, FRA10AC1, TMEM78, NSG1, PTGR2, TRAPPC4, CTD-2006C1.13, CARF, TRIM13, NDUFA5, FGF12, PTS, C22orf39, MED4, NAP1L6P, METTL5, ZNG1C, NTPCR, A1BG, FGGY, MICOS10,
RPL17-C18orf32, CATIP, LYRM7, TMEM68, UBE3D, MRPS21, TSGA10, ADRA1A, ALG5, SERGEF, FGF9, CLVS1, ICA1L, TAT, MCPH1, FAXC, ZNF681, ZNF717, SNRNP35, FAM229B, ELP4, COX18, NKAPL, ZNF283, MPLKIP,
TRNAU1AP, ARG2, LYSET, AAMDC, RWDD1, MAP1LC3C, LRRC34, VAMP4, NUDCD2, GPALPP1, SMIM19, SLC19A4P, AC110926.4, RBM34, SKIC8, RP11-124D2.7, PRR4, UFD1, GTF2H2, RTCA, AK9, RPP14, TMEM60, ZNF529, CGRRF1,
PET117, SAR1B, INGX, PKD2L2, CNTD1, HDIP1, BEX2, NMRK1, ZNF225, THAP5, DEMA1, CRX, IDO2, C18orf32, SLC25A26, TTC32, DNAI4, CEACAM22P, MRLN, TMBIM4, INIP, MTRES1, BNIP3P28, LRRN4CL, CCDC38

Transcription factor: ZNF583 (zinc finger protein 583)
